Organism: Mus musculus
Source: RegNetwork

Targets (995):
2300009A05Rik, 5730455P16Rik, Abat, Abca9, Abcf2, Abcg3, Acd, Ace2, Acp1, Actr1a, Actr3, Acvr2a, Adamts6, Adamts8, Adcy2, Adipor2, Aebp2, Aff1, Aff3, Aff4, Agap1, Agfg1, Ahctf1, Ahnak, Ahrr,
AI593442, Aim1, Akap17b, Akt2, Alg13, Ambra1, Amfr, Ammecr1l, Amotl2, Ank1, Ank3, Ankrd28, Ankrd40, Ankrd44, Ankrd52, Anln, Ano5, Ap1s2, Ap3s1, Ap4e1, Apaf1, Apbb2, Apoo, Appl1, Arcn1,
Arf6, Arhgap19, Arhgap20, Arhgap6, Arhgap9, Arhgef17, Arhgef7, Arid2, Arid4b, Arid5b, Arih1, Arih2, Ark2n, Arl14epl, Arl15, Arl2bp, Arl4a, Arl5a, Arl5b, Arl8b, Armc2, Arpp21, Asap1, Asf1a, Asph,
Astn1, Asxl1, Atad2b, Atl2, Atp10b, Atp11b, Atp11c, Atp2a2, Atp2b1, Atp8a2, Atrnl1, Atrx, Atxn1, Atxn1l, AW549877, B3gnt1, B3gnt2, B4galt6, Bag5, Bap1, Basp1, Baz2b, BC024479, BC030336, BC037034,
Bcap29, Bcl11b, Bcl2, Bclaf3, Bicd2, Blcap, Bloc1s4, Bltp3a, Bmi1, Bmper, Bnip3l, Bod1l, Bola3, Bptf, Brk1, Brms1l, Brsk2, Brwd1, Btf3l4, Btrc, C87436, Ca1, Cab39, Cadm1, Calu,
Camsap2, Camta1, Capza3, Cask, Caskin1, Castor2, Cblb, Cbx4, Cbx5, Ccdc187, Ccdc68, Ccng2, Ccnj, Ccnyl1, Ccser1, Cd247, Cdc14a, Cdc25a, Cdh11, Cdh20, Cdk12, Cdk16, Cdk17, Cdkn2aip, Cdr2,
Cdyl, Cebpd, Cecr2, Celf1, Celf2, Cep192, Cep350, Cep41, Cers6, Cetn4, Cfl2, Cggbp1, Chd2, Chd9, Chrdl1, Chst2, Chst4, Chsy1, Cish, Cited2, Ckap4, Clasp1, Clasp2, Clic4, Cnep1r1,
Cnga2, Cnga4, Cnih4, Cnn3, Cnot4, Cnot7, Cnot9, Cnr1, Cntfr, Cntn1, Cntn4, Col13a1, Col4a3, Col4a5, Cops2, Cops8, Coro1c, Cpd, Creb1, Crh, Crk, Crtap, Crybg3, Csmd3, Csnk1g1,
Csnk1g3, Csrnp3, Ctdspl2, Cthrc1, Ctnnd2, Cxcl3, Cyfip1, Cyp1b1, Dach1, Dact1, Dag1, Dcaf5, Dcun1d1, Dcun1d4, Dcx, Ddit4, Ddx1, Ddx17, Ddx19b, Ddx3x, Ddx3y, Dek, Dennd1b, Dennd5a, Dennd5b,
Depdc1b, Desi1, Desi2, Dgka, Dlc1, Dmd, Dnajb5, Dnajb9, Dnajc1, Dnajc13, Dnajc5, Dnmt3a, Dock4, Dot1l, Dpy19l1, Dtna, Dusp1, Dzip3, E130308A19Rik, E2f3, Ebag9, Edem3, Efna1, Efnb2, Egln1,
Eif2b5, Eif2s1, Eif4e, Eif4e2, Eif5a2, Eif5b, Elac1, Elavl2, Elavl4, Ell2, Elmod1, Elmod2, Eloc, Emcn, Ep300, Epn1, Eps8, Erc1, Erc2, Ercc8, Eri1, Eri3, Erlin1, Errfi1, Esrrg,
Etf1, Ets1, Etv5, Evi5, Exo5, F2r, Fam107b, Fam117b, Fam120c, Fam135a, Fam168b, Fam209, Fam3c, Fam76b, Fat3, Fbxo33, Fbxo34, Fbxo42, Fbxw11, Fbxw7, Fez2, Fhl1, Fhl4, Fhod1, Fli1,
Flt1, Flvcr1, Fmr1, Fn1, Fnbp4, Fndc3b, Foxf2, Foxg1, Foxk1, Foxn2, Foxp1, Frem2, Frmd4a, Frmd4b, Frmd6, Frs2, Fscn1, Fubp1, Fubp3, Fut9, Fxr2, Fyn, G6pc1, Gab1, Gabpa,
Gad2, Garre1, Gas2l3, Gata2, Gata4, Gcn1, Gdi2, Gem, Gfi1, Gigyf1, Git2, Gjc1, Glcci1, Gli3, Glis2, Glra2, Gls, Gls2, Gm5458, Gnai3, Golga1, Golga7, Golim4, Gosr2, Got1,
Gpc6, Gpm6a, Gpr146, Gpr158, Gpr6, Gpr68, Gpr85, Gprasp1, Gprc5c, Greb1l, Gtf2b, Gtf2e1, Hapstr1, Has2, Hck, Hdhd2, Hectd2, Hic2, Hipk1, Hlf, Hmbox1, Hmgb3, Hnf1b, Hnrnpd, Hnrnph2,
Hnrnpk, Hnrnpu, Hpse, Hs2st1, Hs3st1, Hspa13, Hspa9, Hsph1, Htr7, Idnk, Ier5, Igfbp6, Igsf10, Igsf3, Ikzf2, Il10, Immp2l, Ino80d, Ints2, Ints6l, Ip6k1, Ipo8, Irs1, Irs4, Itpr1,
Itsn2, Jam3, Jun, Kank1, Kbtbd4, Kcna2, Kcnb2, Kcnd2, Kcnj2, Kcnk2, Kcnq4, Kctd10, Kctd15, Kctd2, Kctd6, Kctd8, Kdm3b, Kdm4a, Kdm7a, Khdrbs1, Kif13a, Kif21b, Klf10, Klf12, Klf4,
Klk4, Kmt2c, Kmt5a, Kmt5b, Kras, Lamc1, Laptm4a, Lats2, Lca5, Lcorl, Lemd3, Lfng, Lgalsl, Lhfp, Lhx5, Lhx9, Lin7b, Lmbr1, Lmbrd1, Lpar1, Lpl, Lrch1, Lrch3, Lrig1, Lrig2,
Lrp1, Lrp1b, Lrp4, Lrrc8a, Lrrtm3, Ly6c1, Ly6c2, Lypla2, Maf, Maml2, Map2, Map2k6, Map3k1, Map3k13, Map4k3, Map4k4, Mapk7, Mapre1, Marchf6, Marchf8, Marcks, Mast4, Matr3, Mbd3l2, Mbd5,
Mblac2, Mbnl1, Mbnl2, Mboat2, Mdfic, Mdm4, Mecp2, Med1, Med13, Med15, Met, Mex3b, Mex3c, Mex3d, Mga, Mgat2, Mgat3, Mgp, Mia2, Mief1, Miip, Mindy2, Mir99ahg, Mknk1, Mkrn3,
Mmd, Mmd2, Mmgt1, Mmp16, Mobp, Mplkip, Mprip, Mras, Mrps25, Msl2, Msn, Mtf2, Mtfr1, Mtmr11, Mtss2, Mtus1, Mxd3, Mxd4, Myb, Mybl1, Mycn, Myo9a, Myoz1, Myt1, Myzap,
Naa16, Naa50, Nalcn, Nanos1, Nap1l5, Nbr1, Ncoa2, Ncoa7, Ncs1, Ndn, Ndst1, Nectin1, Nectin4, Nedd1, Nedd4l, Negr1, Nek9, Nemf, Neo1, Nfat5, Nfia, Nfib, Nfya, Ngef, Nhp2,
Nicn1, Nin, Nog, Nova1, Npc1, Npm1, Nptx1, Nr2c2, Nr2e1, Nr2f2, Nr3c1, Nrbf2, Nrbp1, Nrip3, Nrp2, Nrxn1, Nsd3, Nsmaf, Ntaq1, Ntf3, Ntrk2, Nuak1, Nudt4, Nufip2, Nup153,
Nup35, Nup62cl, Nxph1, Nyap1, Ocln, Olig3, Or51e1, Ormdl3, Osbpl11, Osbpl1a, Osgepl1, Otud4, Oxr1, Paip2b, Pak5, Pakap, Pals1, Pam, Pan3, Papola, Paqr9, Pard3b, Pard6b, Pcdh11x, Pcdh19,
Pcdh7, Pcdh8, Pcmtd1, Pcnp, Pcnx1, Pcsk2, Pdcd10, Pde5a, Pdik1l, Pdpk1, Pds5b, Pdzd11, Peak1, Penk, Pgrmc1, Phactr2, Phactr3, Phf21a, Phf21b, Phf6, Phf8, Phldb1, Phtf2, Phyhipl, Pi4kb,
Pigh, Pigm, Pik3ca, Pik3cb, Pikfyve, Pin1, Pip4k2b, Pitx2, Pkd1, Pkia, Pla2g4a, Plcl1, Plekhm3, Plk2, Plpp3, Plppr1, Plppr4, Pls3, Plxna2, Plxna4, Plxnc1, Poglut2, Polk, Pou6f1, Ppm1b,
Ppm1f, Ppp1r10, Ppp1r18, Ppp1r8, Ppp1r9a, Ppp1r9b, Ppp2ca, Ppp2r2c, Ppp2r5c, Ppp2r5e, Ppp4r1, Ppp4r2, Ppp6c, Ppp6r3, Prdm1, Prdm16, Prkacb, Prkar2a, Prkar2b, Prkca, Prkcb, Proser1, Prtg, Psip1, Ptbp1,
Pten, Pthlh, Ptpn11, Ptpn12, Ptpn13, Ptpn14, Ptpn21, Ptprz1, Qki, R3hdm1, R3hdm2, Rab11fip2, Rab21, Rab27b, Rab29, Rab8b, Rabep1, Rac1, Rag1, Ranbp10, Ranbp2, Ranbp9, Rap1b, Rap2c, Rapgef2,
Rasa2, Rassf8, Rbfox2, Rbfox3, Rbm12b2, Rbm26, Rbsn, Rcl1, Rdh10, Reck, Reep1, Reep4, Reln, Rev1, Rfx7, Rgl1, Rhoa, Rhot1, Ric1, Rimbp3, Rimklb, Rlf, Rnd3, Rnf125, Rnf2,
Rnf38, Rnf5, Robo2, Rp1, Rprd1a, Rprd2, Rps6ka2, Rps6ka6, Rps6kb1, Rsbn1, Rspry1, Rsrc2, Rtf1, Rusc2, Sbf1, Scai, Scamp1, Scamp5, Scd1, Scd2, Scfd2, Schip1, Scn1a, Scn2a, Scn3b,
Scn5a, Scn8a, Scube1, Sdc2, Sec23a, Sec24a, Sec61a2, Secisbp2l, Selenop, Sema3f, Sema6d, Sephs1, Serf2, Serinc1, Serpinc1, Sesn1, Setd7, Sfxn1, Sgip1, Shc1, Siah1a, Sidt2, Sinhcaf, Sir2l1, Sirt1,
Six1, Skor1, Slamf9, Slc10a4, Slc10a7, Slc14a1, Slc16a1, Slc16a12, Slc16a2, Slc1a2, Slc23a2, Slc25a39, Slc30a4, Slc35a2, Slc38a2, Slc38a4, Slc39a14, Slc39a6, Slc4a4, Slc5a3, Slc6a1, Slc6a11, Slc6a15, Slc7a11, Slco5a1,
Slf2, Slit2, Slitrk1, Slk, Smad2, Smarcad1, Smc2, Smg8, Smim15, Smim26, Smurf2, Snai2, Snap25, Snph, Snx17, Snx30, Sox1, Sox2, Spag9, Spata2, Spats2l, Spesp1, Spidr, Spin4, Spryd7,
Sptb, Sptssa, Sqle, Srf, Srpk2, Srsf1, Ssb, St3gal2, St3gal6, St6galnac5, Stap1, Stard13, Stx12, Stx1a, Sulf1, Sumo1, Supt20, Supt6, Suz12, Syde1, Syncrip, Syne1, Synj1, Syt1, Syvn1,
Tab3, Tada1, Taf12, Taf4, Taf4b, Taok1, Tardbp, Tbc1d12, Tbc1d15, Tbc1d22b, Tbc1d2b, Tbk1, Tbl1xr1, Tbp, Tceal8, Tcerg1, Tcf4, Tdrd9, Tead1, Tead2, Tent4b, Tent5d, Terb1, Tex2, Tfap2a,
Tgtp1, Thap11, Thoc2, Thop1, Tia1, Timm21, Tjp1, Tjp2, Tln1, Tln2, Tmcc1, Tmeff2, Tmem120b, Tmem150a, Tmem164, Tmem210, Tmem41b, Tmem60, Tmod2, Tmod3, Tmx4, Tnfrsf11b, Tob1, Togaram1, Tpcn1,
Trak2, Tram1l1, Tril, Trim2, Trim33, Trim44, Trim62, Trio, Trmt9b, Trp53inp1, Trp73, Trpc3, Tsc22d1, Tsc22d2, Tshz3, Ttc13, Tubb2a, Tubb3, Tubb5, Txlng, Txndc12, U2af1, Uba3, Uba6, Ube2b,
Ube2d1, Ube2i, Ube2w, Ublcp1, Ubn2, Ubqln1, Ubxn7, Ugt8a, Ulk2, Unc5c, Usp25, Usp45, Usp47, Usp6nl, Vash2, Vat1l, Vegfa, Vezf1, Vldlr, Vps50, Vstm5, Vti1b, Wapl, Wasf1, Wbp1l,
Wdr47, Wdr82, Wif1, Wipf1, Wnk1, Wnt1, Xiap, Xkr4, Xkr6, Xkr8, Xpr1, Yae1d1, Yipf5, Ypel2, Ythdf3, Ywhab, Ywhae, Ywhag, Zbtb34, Zc3h15, Zc3h4, Zc3h6, Zc3hc1, Zcchc24, Zeb1,
Zeb2, Zfand6, Zfhx4, Zfp148, Zfp2, Zfp217, Zfp281, Zfp292, Zfp395, Zfp516, Zfp532, Zfp711, Zfp770, Zfpm2, Zfr, Zfta, Zfyve16, Zic3, Zmym4, Zswim3

Regulator: mmu-miR-429-3p
